Organism: Mus musculus
Source: Mouse Genome Informatics, Mammalian Phenotype annotations of single-gene genotypes

Genes whose perturbation gives this phenotype (2):
- Sufu (SUFU negative regulator of hedgehog signaling): Sufu<tm1Aeb>/Sufu<tm1Aeb> PMID:16155214
- Thsd4 (thrombospondin, type I, domain containing 4): Thsd4<tm1.2Lysa>/Thsd4<+> PMID:32855533

Phenotype: descending aorta dilation
widening or enlargment of the lumen of the descending aorta
Identifier: MP:0010473
Parent terms: is a abnormal descending aorta morphology
